PMC2784330-gb-2009-10-10-r115-S3.xls-all Junctions - Post HS-Target Gene MAP3K14
Homo sapiens, Enrichr library Rummagene kinases

Study: PMC2784330
Set type: gene sets mined from supplementary tables of open-access papers
Resource: https://rummagene.com/

Genes (349):
AAK1 ABI1 ABL1 ABL2 ACSL6 AFDN AFF1 AFF4 AKAP9 AKT2 ARHGAP26 ARHGEF12 ARNT ASPSCR1 ATF1 ATM AXL BCL10 BCL3 BCL6 BCL7A BCL9 BCR BIRC3 BLM
BMPR1A BMX BRCA1 BRCA2 BRD4 BRD8 BRIP1 BTG1 BTK BUB1B CAMKK2 CARS1 CBFA2T3 CBFB CBL CCDC6 CCNB1IP1 CCND1 CCND2 CCND3 CDC42BPG CDC73 CDH1 CDK4 CDK6
CEP43 CHEK2 CHIC2 CHN1 CIC CLK1 CLP1 CLTC CNTRL COL1A1 COX6C CREB1 CREBBP CRIM1 CRKL CRTC1 CTNNB1 CYLD DDB2 DDIT3 DDR1 DDR2 DDX10 DDX6 DEK
DYRK1A DYRK2 EFNA3 EFNA4 EIF4A2 ELL EML4 EPHB2 EPHB4 EPHB6 EPS15 ERBB2 ERBB3 ERC1 ERCC2 ERCC3 ERCC4 ERCC5 ESR2 ESRRA ESRRB ETV1 ETV4 ETV6 EWSR1
EXT1 EXT2 FANCA FANCC FANCD2 FANCE FANCG FAS FBXW7 FCGR2A FCGR2B FCGR2C FER FES FGFR3 FGFR4 FGFRL1 FH FIP1L1 FNBP1 FOXO4 FPGT-TNNI3K FRK FSTL3 FUS
FYN GMPS GNAS GOLGA5 GOPC GPHN HIP1 HMGA1 HNF4A HNRNPA2B1 HRAS HSP90AB1 HSP90AB3P IGF1R IGF2R IKZF1 IL21R INSR INSRR JAK1 JAK2 JAZF1 KAT6A KAT6B KDSR
KIT KLF6 KMT2A KNL1 KRAS KTN1 LASP1 LCP1 LMO2 LMTK2 LTK LYL1 LYN MALT1 MAML2 MAP3K2 MAP3K20 MAP3K9 MATK MECOM MEN1 MERTK MET MLF1 MLH1
MLKL MLLT1 MLLT10 MLLT11 MLLT6 MNX1 MRTFA MSH2 MSH6 MSI2 MSN MST1R MTCP1 MUC1 MUTYH MYCL MYCLP1 MYH9 NACA NBN NCKIPSD NCOA2 NCOA4 NF1 NF2
NFKB2 NIN NONO NOTCH1 NPM1 NR1D1 NR1D2 NR1H2 NR1H3 NR2C2 NR2F2 NR2F6 NR3C1 NR3C2 NR4A1 NR6A1 NSD2 NSD3 NTRK1 NUMA1 NUP214 NUP98 PAFAH1B2 PALB2 PATZ1
PAX8 PBX1 PCM1 PCSK7 PDE4DIP PDGFRB PER1 PGR PGRMC1 PGRMC2 PICALM PIK3CA PIM1 PLAG1 PML PPARA PPARD PPARG PRCC PRKAR1A PTCH1 PTGER3 PTK2 PTK2B PTK7
RABEP1 RAD51B RAP1GDS1 RARA RARB RARG RB1 RBM15 RECQL4 REL RHOH RNF213 ROR2 RPL22 RPN1 RPS6KA4 RUNX1 RXRA RXRB RYK SBDS SCYL1 SDHB SDHC SEPTIN5
SEPTIN6 SEPTIN9 SET SETSIP SFPQ SH3GL1 SKAP1 SLC45A3 SMAD4 SMARCB1 SPEG SRC SRMS SRSF3 SS18 SS18L1 SSX1 SSX2 SSX2B SSX3 SSX4 SSX4B SSX5 SSX6P SSX7
SSX8P SSX9P STIL STK11 STK38 STYK1 SUFU SUZ12 SYK TAF15 TAL1 TCEA1 TCF12 TCF3 TEC TEX14 TFE3 TFEB TFG TFPT THRA THRAP3 TNK1 TNK2 TNNI3K
TOP1 TPM3 TPM4 TPR TRIM24 TRIM27 TRIM33 TSC1 TSC2 TTK TTL TXK TYRO3 VDR VHL VRK3 WT1 XPA XPC YES1 ZAP70 ZBTB16 ZMYM2 ZNF384
